Gene list: cell corpse number decreased WBPhenotype:0002045
Species: Caenorhabditis elegans
Database: WormEnrichr library RNAi Phenotypes WormBase 2018
Set type: genes associated with a phenotype

Genes (29):
nst-1 mpk-1 ant-1.1 rad-54.L daf-2 ant-1.4 xpd-1 sgk-1 eif-3.K ifa-1 wwp-1 cbp-1 xpb-1 eel-1 mpst-7 mek-1 sun-1 atl-1 daf-16 chk-1 ant-1.3 mtm-1 efk-1 vps-34 rab-5
cep-1 ced-3 atm-1 ced-4
